Gene list: PMC8863667-Table 1.docx-0-GSE23308 WT VS MINERALCORTICOID REC KO MACROPHAGE CORTICOSTERONE TREATED DN 2
Species: Homo sapiens
Database: Enrichr library Rummagene signatures
Study: PMC8863667, GSE23308
Set type: gene sets mined from supplementary tables of open-access papers
Resource: https://rummagene.com/

Labelled down (41):
KRCC1, LCK, LDLR, LSM4, LYN, MAPRE1, MARCKSL1, MC3R, MED14, MED29, MEFV, MMP13, MRPL45, MRPL52, MSN, MT1X, MT2A, MTMR14, MTMR6, MYO1H, NAB2, NCK1, NCOA5, NDEL1, NECAP2,
NECTIN3, NEK6, NEUROG1, NOL12, NOP56, NUBP2, NUPR1, NXT1, ODF4, OPRL1, P2RY2, PAX3, PDK1, PDZD11, PEAR1, TRAPPC14
